Neisseria cinerea: curated Gene Ontology annotations
Source: UniProt-GOA
Evidence codes: ISS sequence or structural similarity

peptidoglycan glycosyltransferase activity (molecular function, GO:0008955)
- mrcA (Penicillin-binding protein 1A): enables, ISS

serine-type D-Ala-D-Ala carboxypeptidase activity (molecular function, GO:0009002)
- mrcA: enables, ISS
